Organism: Homo sapiens
Source: miEAA, GO Annotations indirect mature

microRNAs (24):
hsa-miR-6888-3p, hsa-miR-34c-5p, hsa-miR-599, hsa-miR-124-3p, hsa-miR-507, hsa-miR-6758-3p, hsa-miR-4768-5p, hsa-miR-3679-3p, hsa-miR-6809-3p, hsa-miR-6817-3p, hsa-miR-4778-5p, hsa-miR-7110-3p, hsa-miR-4743-3p, hsa-miR-557, hsa-miR-627-3p, hsa-miR-144-5p, hsa-miR-6833-3p, hsa-miR-450b-5p, hsa-miR-3120-5p, hsa-miR-141-5p, hsa-miR-6873-3p, hsa-miR-129-5p, hsa-miR-335-5p, hsa-miR-3680-3p

microRNA set: GABA receptor complex (GO:1902710)
